Disease: late-onset retinal degeneration
Species: Xenopus tropicalis
Database: Alliance of Genome Resources disease annotations
Description: A retinal degeneration characterized by autosomal dominant inheritance of night blindness and drusen deposits, progressing to severe central and peripheral degeneration, with choroidal neovascularization and chorioretinal atrophy with onset in the fifth to sixth decade of life that has material basis in heterozygous mutation in the C1QTNF5 gene on chromosome 11q23.
Identifier: DOID:0060869
Synonyms: C1QTNF5-RELATED CONDITION; late-onset retinal degeneration, autosomal dominant; LORD
Parent terms: is a retinal degeneration
Evidence codes: IEA electronic annotation

Associated genes (2):
- mfrp (membrane frizzled-related protein): implicated via orthology, IEA based on C1qtnf5 (Mmu)
- c1qtnf5 (C1q and TNF related 5): implicated via orthology, IEA based on C1QTNF5 (Hsa), C1qtnf5 (Mmu)
